microRNA set: L-ornithine transmembrane transport (GO:1903352)
Species: Homo sapiens
Database: miEAA, GO Annotations indirect mature

microRNAs (130):
hsa-miR-4489 hsa-miR-191-5p hsa-miR-6804-5p hsa-miR-8081 hsa-miR-3916 hsa-miR-3677-5p hsa-miR-24-3p hsa-miR-3117-3p hsa-miR-181b-5p hsa-miR-192-5p hsa-miR-5589-3p hsa-miR-4656 hsa-miR-4802-3p hsa-miR-6853-3p hsa-miR-6876-5p hsa-miR-1251-3p hsa-miR-378a-3p hsa-miR-92a-3p hsa-miR-375-3p hsa-miR-6766-5p hsa-miR-5680 hsa-miR-513a-5p hsa-miR-30c-2-3p hsa-miR-3919 hsa-miR-6079
hsa-miR-657 hsa-miR-27b-3p hsa-miR-124-3p hsa-miR-4694-3p hsa-miR-4756-3p hsa-miR-1260b hsa-miR-6728-3p hsa-miR-181c-5p hsa-miR-92b-3p hsa-miR-6739-3p hsa-miR-545-5p hsa-miR-6849-3p hsa-miR-26a-5p hsa-miR-499a-3p hsa-miR-3665 hsa-miR-651-3p hsa-miR-5006-3p hsa-miR-1587 hsa-miR-651-5p hsa-miR-3148 hsa-miR-122-5p hsa-miR-4492 hsa-miR-4741 hsa-miR-27a-3p hsa-miR-124-5p
hsa-miR-3190-5p hsa-miR-4476 hsa-miR-3680-3p hsa-miR-762 hsa-miR-4283 hsa-miR-3668 hsa-miR-654-5p hsa-miR-3120-3p hsa-miR-541-3p hsa-miR-4537 hsa-miR-4689 hsa-miR-5011-3p hsa-miR-598-3p hsa-miR-548c-3p hsa-miR-615-3p hsa-miR-5693 hsa-miR-4666b hsa-miR-6866-3p hsa-miR-5001-5p hsa-miR-4675 hsa-miR-328-3p hsa-miR-101-3p hsa-miR-3194-5p hsa-miR-1238-5p hsa-miR-1206
hsa-miR-4446-5p hsa-miR-16-5p hsa-miR-548s hsa-miR-3150b-3p hsa-miR-4498 hsa-miR-205-5p hsa-miR-6771-3p hsa-miR-3688-3p hsa-miR-7852-3p hsa-miR-574-5p hsa-miR-551b-5p hsa-miR-4731-5p hsa-miR-155-5p hsa-miR-6790-5p hsa-miR-9-5p hsa-miR-6756-5p hsa-miR-5007-3p hsa-miR-3678-3p hsa-miR-4784 hsa-miR-423-5p hsa-miR-6858-5p hsa-miR-4758-5p hsa-miR-3978 hsa-miR-652-3p hsa-miR-181d-5p
hsa-miR-410-3p hsa-miR-582-5p hsa-miR-181a-5p hsa-miR-2467-3p hsa-miR-29b-2-5p hsa-miR-26b-5p hsa-miR-4755-5p hsa-miR-3158-5p hsa-miR-3659 hsa-miR-4786-5p hsa-miR-4435 hsa-miR-4255 hsa-miR-4786-3p hsa-miR-125b-5p hsa-miR-4717-3p hsa-miR-185-3p hsa-miR-6828-5p hsa-miR-452-3p hsa-miR-3620-5p hsa-miR-1205 hsa-miR-32-5p hsa-miR-3124-3p hsa-miR-144-3p hsa-miR-6829-5p hsa-miR-671-5p
hsa-miR-7849-3p hsa-miR-3926 hsa-miR-188-5p hsa-miR-4658 hsa-miR-6790-3p
